positive regulation of cell population proliferation (GO:0008284) (part 2 of 2)
Homo sapiens, miEAA, GO Annotations indirect mature

microRNAs, continued:
hsa-miR-4728-3p hsa-miR-4728-5p hsa-miR-4729 hsa-miR-4731-3p hsa-miR-4731-5p hsa-miR-4732-5p hsa-miR-4733-3p hsa-miR-4734 hsa-miR-4735-3p hsa-miR-4735-5p hsa-miR-4736 hsa-miR-4738-3p hsa-miR-4739 hsa-miR-4740-3p hsa-miR-4741 hsa-miR-4742-3p hsa-miR-4742-5p hsa-miR-4743-3p hsa-miR-4744 hsa-miR-4745-3p hsa-miR-4745-5p hsa-miR-4746-3p hsa-miR-4747-3p hsa-miR-4747-5p hsa-miR-4748
hsa-miR-4749-5p hsa-miR-4750-3p hsa-miR-4751 hsa-miR-4752 hsa-miR-4753-3p hsa-miR-4753-5p hsa-miR-4755-3p hsa-miR-4755-5p hsa-miR-4756-3p hsa-miR-4756-5p hsa-miR-4757-3p hsa-miR-4757-5p hsa-miR-4758-3p hsa-miR-4758-5p hsa-miR-4760-3p hsa-miR-4760-5p hsa-miR-4761-3p hsa-miR-4762-3p hsa-miR-4762-5p hsa-miR-4763-3p hsa-miR-4763-5p hsa-miR-4764-5p hsa-miR-4766-3p hsa-miR-4767 hsa-miR-4768-3p
hsa-miR-4768-5p hsa-miR-4769-3p hsa-miR-4769-5p hsa-miR-4770 hsa-miR-4772-3p hsa-miR-4772-5p hsa-miR-4773 hsa-miR-4774-3p hsa-miR-4775 hsa-miR-4776-3p hsa-miR-4777-3p hsa-miR-4778-3p hsa-miR-4778-5p hsa-miR-4779 hsa-miR-4780 hsa-miR-4781-3p hsa-miR-4781-5p hsa-miR-4782-3p hsa-miR-4782-5p hsa-miR-4784 hsa-miR-4785 hsa-miR-4786-3p hsa-miR-4786-5p hsa-miR-4787-3p hsa-miR-4787-5p
hsa-miR-4789-3p hsa-miR-4789-5p hsa-miR-4790-3p hsa-miR-4790-5p hsa-miR-4791 hsa-miR-4793-3p hsa-miR-4793-5p hsa-miR-4794 hsa-miR-4795-3p hsa-miR-4795-5p hsa-miR-4796-3p hsa-miR-4796-5p hsa-miR-4797-5p hsa-miR-4798-3p hsa-miR-4799-3p hsa-miR-4799-5p hsa-miR-4800-5p hsa-miR-4801 hsa-miR-4802-3p hsa-miR-4802-5p hsa-miR-4803 hsa-miR-4804-3p hsa-miR-4804-5p hsa-miR-483-3p hsa-miR-483-5p
hsa-miR-484 hsa-miR-485-3p hsa-miR-485-5p hsa-miR-486-3p hsa-miR-486-5p hsa-miR-487a-3p hsa-miR-487a-5p hsa-miR-487b-3p hsa-miR-487b-5p hsa-miR-488-3p hsa-miR-488-5p hsa-miR-489-3p hsa-miR-490-3p hsa-miR-490-5p hsa-miR-491-3p hsa-miR-491-5p hsa-miR-492 hsa-miR-493-3p hsa-miR-493-5p hsa-miR-494-3p hsa-miR-494-5p hsa-miR-495-3p hsa-miR-495-5p hsa-miR-496 hsa-miR-497-5p
hsa-miR-498-5p hsa-miR-499a-3p hsa-miR-499a-5p hsa-miR-499b-5p hsa-miR-5000-3p hsa-miR-5001-3p hsa-miR-5001-5p hsa-miR-5002-3p hsa-miR-5002-5p hsa-miR-5003-3p hsa-miR-5003-5p hsa-miR-5004-3p hsa-miR-5006-3p hsa-miR-5007-3p hsa-miR-5007-5p hsa-miR-5008-3p hsa-miR-5009-3p hsa-miR-5009-5p hsa-miR-500a-3p hsa-miR-500a-5p hsa-miR-500b-3p hsa-miR-500b-5p hsa-miR-501-3p hsa-miR-501-5p hsa-miR-5010-3p
hsa-miR-5010-5p hsa-miR-5011-3p hsa-miR-5011-5p hsa-miR-502-3p hsa-miR-502-5p hsa-miR-503-3p hsa-miR-503-5p hsa-miR-504-3p hsa-miR-504-5p hsa-miR-5047 hsa-miR-505-3p hsa-miR-505-5p hsa-miR-506-3p hsa-miR-506-5p hsa-miR-507 hsa-miR-508-3p hsa-miR-508-5p hsa-miR-5087 hsa-miR-5088-3p hsa-miR-5088-5p hsa-miR-5089-5p hsa-miR-509-3-5p hsa-miR-509-3p hsa-miR-509-5p hsa-miR-5090
hsa-miR-5093 hsa-miR-510-3p hsa-miR-510-5p hsa-miR-5100 hsa-miR-511-3p hsa-miR-511-5p hsa-miR-512-3p hsa-miR-512-5p hsa-miR-513a-3p hsa-miR-513a-5p hsa-miR-513b-3p hsa-miR-513b-5p hsa-miR-513c-3p hsa-miR-513c-5p hsa-miR-514a-3p hsa-miR-514a-5p hsa-miR-514b-3p hsa-miR-514b-5p hsa-miR-515-3p hsa-miR-515-5p hsa-miR-516a-3p hsa-miR-516a-5p hsa-miR-516b-3p hsa-miR-516b-5p hsa-miR-517a-3p
hsa-miR-517c-3p hsa-miR-5186 hsa-miR-5187-3p hsa-miR-5187-5p hsa-miR-5189-3p hsa-miR-5189-5p hsa-miR-518a-5p hsa-miR-518c-3p hsa-miR-518c-5p hsa-miR-518e-3p hsa-miR-5190 hsa-miR-5191 hsa-miR-5192 hsa-miR-5193 hsa-miR-5194 hsa-miR-5195-3p hsa-miR-5196-3p hsa-miR-5196-5p hsa-miR-5197-3p hsa-miR-5197-5p hsa-miR-519a-3p hsa-miR-519b-3p hsa-miR-519c-3p hsa-miR-519d-3p hsa-miR-519d-5p
hsa-miR-519e-3p hsa-miR-519e-5p hsa-miR-520a-3p hsa-miR-520a-5p hsa-miR-520b-3p hsa-miR-520c-3p hsa-miR-520d-3p hsa-miR-520d-5p hsa-miR-520e-3p hsa-miR-520f-3p hsa-miR-520g-3p hsa-miR-520h hsa-miR-522-3p hsa-miR-524-3p hsa-miR-524-5p hsa-miR-525-3p hsa-miR-525-5p hsa-miR-526b-3p hsa-miR-526b-5p hsa-miR-527 hsa-miR-532-3p hsa-miR-532-5p hsa-miR-539-3p hsa-miR-539-5p hsa-miR-541-3p
hsa-miR-541-5p hsa-miR-542-3p hsa-miR-542-5p hsa-miR-543 hsa-miR-544a hsa-miR-544b hsa-miR-545-3p hsa-miR-545-5p hsa-miR-548a-3p hsa-miR-548a-5p hsa-miR-548aa hsa-miR-548ab hsa-miR-548ac hsa-miR-548ad-5p hsa-miR-548ae-3p hsa-miR-548ae-5p hsa-miR-548ag hsa-miR-548ah-3p hsa-miR-548ah-5p hsa-miR-548ai hsa-miR-548aj-3p hsa-miR-548aj-5p hsa-miR-548ak hsa-miR-548al hsa-miR-548am-3p
hsa-miR-548am-5p hsa-miR-548an hsa-miR-548ao-3p hsa-miR-548ao-5p hsa-miR-548ap-3p hsa-miR-548ap-5p hsa-miR-548aq-3p hsa-miR-548aq-5p hsa-miR-548ar-3p hsa-miR-548ar-5p hsa-miR-548as-3p hsa-miR-548as-5p hsa-miR-548at-3p hsa-miR-548at-5p hsa-miR-548au-3p hsa-miR-548au-5p hsa-miR-548av-3p hsa-miR-548av-5p hsa-miR-548aw hsa-miR-548ax hsa-miR-548ay-3p hsa-miR-548ay-5p hsa-miR-548az-3p hsa-miR-548az-5p hsa-miR-548b-3p
hsa-miR-548b-5p hsa-miR-548ba hsa-miR-548bb-3p hsa-miR-548bb-5p hsa-miR-548c-3p hsa-miR-548c-5p hsa-miR-548d-3p hsa-miR-548d-5p hsa-miR-548e-3p hsa-miR-548e-5p hsa-miR-548f-3p hsa-miR-548f-5p hsa-miR-548g-3p hsa-miR-548g-5p hsa-miR-548h-3p hsa-miR-548h-5p hsa-miR-548i hsa-miR-548j-3p hsa-miR-548j-5p hsa-miR-548k hsa-miR-548l hsa-miR-548m hsa-miR-548n hsa-miR-548o-3p hsa-miR-548o-5p
hsa-miR-548p hsa-miR-548q hsa-miR-548s hsa-miR-548t-3p hsa-miR-548t-5p hsa-miR-548u hsa-miR-548v hsa-miR-548w hsa-miR-548x-3p hsa-miR-548x-5p hsa-miR-548y hsa-miR-548z hsa-miR-549a-3p hsa-miR-550a-3-5p hsa-miR-550a-3p hsa-miR-550a-5p hsa-miR-550b-2-5p hsa-miR-550b-3p hsa-miR-551b-5p hsa-miR-552-3p hsa-miR-552-5p hsa-miR-555 hsa-miR-556-3p hsa-miR-556-5p hsa-miR-557
hsa-miR-5571-5p hsa-miR-5572 hsa-miR-5579-3p hsa-miR-5579-5p hsa-miR-558 hsa-miR-5580-3p hsa-miR-5580-5p hsa-miR-5581-3p hsa-miR-5581-5p hsa-miR-5582-3p hsa-miR-5582-5p hsa-miR-5583-3p hsa-miR-5583-5p hsa-miR-5584-3p hsa-miR-5584-5p hsa-miR-5585-3p hsa-miR-5585-5p hsa-miR-5586-3p hsa-miR-5587-3p hsa-miR-5587-5p hsa-miR-5588-3p hsa-miR-5588-5p hsa-miR-5589-3p hsa-miR-5589-5p hsa-miR-559
hsa-miR-5590-3p hsa-miR-5590-5p hsa-miR-5591-3p hsa-miR-5591-5p hsa-miR-561-3p hsa-miR-561-5p hsa-miR-562 hsa-miR-563 hsa-miR-564 hsa-miR-567 hsa-miR-568 hsa-miR-5680 hsa-miR-5681a hsa-miR-5681b hsa-miR-5682 hsa-miR-5683 hsa-miR-5684 hsa-miR-5688 hsa-miR-5689 hsa-miR-569 hsa-miR-5690 hsa-miR-5691 hsa-miR-5692a hsa-miR-5692b hsa-miR-5692c
hsa-miR-5693 hsa-miR-5694 hsa-miR-5695 hsa-miR-5696 hsa-miR-5697 hsa-miR-5698 hsa-miR-5699-3p hsa-miR-5699-5p hsa-miR-570-3p hsa-miR-570-5p hsa-miR-5700 hsa-miR-5701 hsa-miR-5702 hsa-miR-5703 hsa-miR-5706 hsa-miR-571 hsa-miR-573 hsa-miR-574-3p hsa-miR-574-5p hsa-miR-575 hsa-miR-576-3p hsa-miR-576-5p hsa-miR-577 hsa-miR-578 hsa-miR-5787
hsa-miR-579-3p hsa-miR-580-3p hsa-miR-581 hsa-miR-582-3p hsa-miR-582-5p hsa-miR-583 hsa-miR-584-5p hsa-miR-585-3p hsa-miR-585-5p hsa-miR-586 hsa-miR-587 hsa-miR-588 hsa-miR-589-3p hsa-miR-589-5p hsa-miR-590-3p hsa-miR-590-5p hsa-miR-591 hsa-miR-592 hsa-miR-593-3p hsa-miR-593-5p hsa-miR-595 hsa-miR-596 hsa-miR-597-3p hsa-miR-597-5p hsa-miR-598-3p
hsa-miR-598-5p hsa-miR-599 hsa-miR-600 hsa-miR-601 hsa-miR-602 hsa-miR-603 hsa-miR-604 hsa-miR-605-3p hsa-miR-605-5p hsa-miR-606 hsa-miR-6069 hsa-miR-607 hsa-miR-6071 hsa-miR-6072 hsa-miR-6073 hsa-miR-6074 hsa-miR-6075 hsa-miR-6076 hsa-miR-6077 hsa-miR-6078 hsa-miR-6079 hsa-miR-608 hsa-miR-6081 hsa-miR-6082 hsa-miR-6083
hsa-miR-6084 hsa-miR-6085 hsa-miR-6086 hsa-miR-6088 hsa-miR-6089 hsa-miR-609 hsa-miR-6090 hsa-miR-610 hsa-miR-611 hsa-miR-612 hsa-miR-6124 hsa-miR-6125 hsa-miR-6126 hsa-miR-6127 hsa-miR-6128 hsa-miR-6129 hsa-miR-613 hsa-miR-6130 hsa-miR-6131 hsa-miR-6132 hsa-miR-6133 hsa-miR-6134 hsa-miR-615-3p hsa-miR-615-5p hsa-miR-616-3p
hsa-miR-616-5p hsa-miR-6165 hsa-miR-617 hsa-miR-618 hsa-miR-619-3p hsa-miR-619-5p hsa-miR-620 hsa-miR-621 hsa-miR-622 hsa-miR-623 hsa-miR-624-3p hsa-miR-624-5p hsa-miR-625-3p hsa-miR-625-5p hsa-miR-626 hsa-miR-627-3p hsa-miR-627-5p hsa-miR-628-3p hsa-miR-628-5p hsa-miR-629-3p hsa-miR-629-5p hsa-miR-630 hsa-miR-631 hsa-miR-632 hsa-miR-633
hsa-miR-634 hsa-miR-635 hsa-miR-636 hsa-miR-637 hsa-miR-638 hsa-miR-639 hsa-miR-640 hsa-miR-641 hsa-miR-642a-3p hsa-miR-642a-5p hsa-miR-642b-3p hsa-miR-642b-5p hsa-miR-643 hsa-miR-644a hsa-miR-646 hsa-miR-647 hsa-miR-648 hsa-miR-649 hsa-miR-6499-3p hsa-miR-6499-5p hsa-miR-650 hsa-miR-6500-3p hsa-miR-6501-3p hsa-miR-6501-5p hsa-miR-6502-3p
hsa-miR-6503-3p hsa-miR-6504-3p hsa-miR-6504-5p hsa-miR-6505-3p hsa-miR-6505-5p hsa-miR-6506-3p hsa-miR-6506-5p hsa-miR-6507-3p hsa-miR-6507-5p hsa-miR-6508-5p hsa-miR-6509-5p hsa-miR-651-3p hsa-miR-651-5p hsa-miR-6510-3p hsa-miR-6510-5p hsa-miR-6511a-3p hsa-miR-6511a-5p hsa-miR-6511b-3p hsa-miR-6511b-5p hsa-miR-6512-3p hsa-miR-6512-5p hsa-miR-6513-3p hsa-miR-6513-5p hsa-miR-6514-3p hsa-miR-6514-5p
hsa-miR-6515-3p hsa-miR-6515-5p hsa-miR-6516-3p hsa-miR-6516-5p hsa-miR-652-3p hsa-miR-652-5p hsa-miR-653-3p hsa-miR-653-5p hsa-miR-654-3p hsa-miR-654-5p hsa-miR-655-3p hsa-miR-655-5p hsa-miR-656-3p hsa-miR-656-5p hsa-miR-657 hsa-miR-658 hsa-miR-659-3p hsa-miR-659-5p hsa-miR-660-3p hsa-miR-660-5p hsa-miR-661 hsa-miR-663a hsa-miR-663b hsa-miR-664a-3p hsa-miR-664a-5p
hsa-miR-664b-3p hsa-miR-665 hsa-miR-670-3p hsa-miR-670-5p hsa-miR-671-5p hsa-miR-6715a-3p hsa-miR-6715b-3p hsa-miR-6715b-5p hsa-miR-6716-3p hsa-miR-6716-5p hsa-miR-6718-5p hsa-miR-6719-3p hsa-miR-6720-5p hsa-miR-6721-5p hsa-miR-6722-3p hsa-miR-6722-5p hsa-miR-6724-5p hsa-miR-6726-5p hsa-miR-6727-3p hsa-miR-6727-5p hsa-miR-6728-3p hsa-miR-6728-5p hsa-miR-6729-3p hsa-miR-6729-5p hsa-miR-6730-3p
hsa-miR-6730-5p hsa-miR-6731-3p hsa-miR-6731-5p hsa-miR-6732-3p hsa-miR-6732-5p hsa-miR-6733-3p hsa-miR-6733-5p hsa-miR-6734-3p hsa-miR-6734-5p hsa-miR-6735-5p hsa-miR-6736-3p hsa-miR-6736-5p hsa-miR-6737-3p hsa-miR-6737-5p hsa-miR-6738-3p hsa-miR-6738-5p hsa-miR-6739-3p hsa-miR-6739-5p hsa-miR-6740-3p hsa-miR-6740-5p hsa-miR-6741-3p hsa-miR-6741-5p hsa-miR-6742-3p hsa-miR-6742-5p hsa-miR-6743-3p
hsa-miR-6743-5p hsa-miR-6744-3p hsa-miR-6744-5p hsa-miR-6745 hsa-miR-6746-3p hsa-miR-6746-5p hsa-miR-6747-3p hsa-miR-6747-5p hsa-miR-6748-3p hsa-miR-6748-5p hsa-miR-6749-3p hsa-miR-675-3p hsa-miR-675-5p hsa-miR-6750-5p hsa-miR-6751-3p hsa-miR-6751-5p hsa-miR-6752-3p hsa-miR-6752-5p hsa-miR-6753-3p hsa-miR-6753-5p hsa-miR-6754-3p hsa-miR-6754-5p hsa-miR-6755-3p hsa-miR-6756-3p hsa-miR-6756-5p
hsa-miR-6757-3p hsa-miR-6757-5p hsa-miR-6758-3p hsa-miR-6758-5p hsa-miR-6759-3p hsa-miR-6759-5p hsa-miR-676-3p hsa-miR-676-5p hsa-miR-6760-3p hsa-miR-6760-5p hsa-miR-6761-3p hsa-miR-6761-5p hsa-miR-6762-3p hsa-miR-6762-5p hsa-miR-6763-3p hsa-miR-6763-5p hsa-miR-6764-3p hsa-miR-6764-5p hsa-miR-6765-3p hsa-miR-6765-5p hsa-miR-6766-3p hsa-miR-6766-5p hsa-miR-6767-3p hsa-miR-6768-3p hsa-miR-6768-5p
hsa-miR-6769a-3p hsa-miR-6769a-5p hsa-miR-6769b-3p hsa-miR-6769b-5p hsa-miR-6770-3p hsa-miR-6770-5p hsa-miR-6771-3p hsa-miR-6771-5p hsa-miR-6772-3p hsa-miR-6772-5p hsa-miR-6773-3p hsa-miR-6773-5p hsa-miR-6774-3p hsa-miR-6774-5p hsa-miR-6775-3p hsa-miR-6775-5p hsa-miR-6776-3p hsa-miR-6776-5p hsa-miR-6777-3p hsa-miR-6777-5p hsa-miR-6778-3p hsa-miR-6778-5p hsa-miR-6779-3p hsa-miR-6779-5p hsa-miR-6780a-3p
hsa-miR-6780a-5p hsa-miR-6780b-3p hsa-miR-6780b-5p hsa-miR-6781-3p hsa-miR-6781-5p hsa-miR-6782-3p hsa-miR-6782-5p hsa-miR-6783-3p hsa-miR-6783-5p hsa-miR-6784-3p hsa-miR-6785-5p hsa-miR-6786-3p hsa-miR-6786-5p hsa-miR-6787-3p hsa-miR-6787-5p hsa-miR-6788-5p hsa-miR-6789-3p hsa-miR-6789-5p hsa-miR-6790-3p hsa-miR-6791-3p hsa-miR-6791-5p hsa-miR-6792-3p hsa-miR-6792-5p hsa-miR-6793-3p hsa-miR-6793-5p
hsa-miR-6794-3p hsa-miR-6794-5p hsa-miR-6795-3p hsa-miR-6795-5p hsa-miR-6796-3p hsa-miR-6796-5p hsa-miR-6797-3p hsa-miR-6797-5p hsa-miR-6798-5p hsa-miR-6799-5p hsa-miR-6800-3p hsa-miR-6800-5p hsa-miR-6801-3p hsa-miR-6801-5p hsa-miR-6802-3p hsa-miR-6802-5p hsa-miR-6803-5p hsa-miR-6804-5p hsa-miR-6805-3p hsa-miR-6805-5p hsa-miR-6806-3p hsa-miR-6806-5p hsa-miR-6807-3p hsa-miR-6807-5p hsa-miR-6808-3p
hsa-miR-6808-5p hsa-miR-6809-3p hsa-miR-6809-5p hsa-miR-6810-3p hsa-miR-6810-5p hsa-miR-6811-3p hsa-miR-6811-5p hsa-miR-6812-5p hsa-miR-6813-3p hsa-miR-6813-5p hsa-miR-6814-5p hsa-miR-6815-5p hsa-miR-6816-3p hsa-miR-6816-5p hsa-miR-6817-3p hsa-miR-6817-5p hsa-miR-6818-3p hsa-miR-6818-5p hsa-miR-6819-3p hsa-miR-6819-5p hsa-miR-6820-3p hsa-miR-6820-5p hsa-miR-6821-3p hsa-miR-6822-5p hsa-miR-6823-3p
hsa-miR-6823-5p hsa-miR-6824-3p hsa-miR-6824-5p hsa-miR-6825-3p hsa-miR-6825-5p hsa-miR-6826-3p hsa-miR-6826-5p hsa-miR-6827-3p hsa-miR-6827-5p hsa-miR-6828-5p hsa-miR-6829-3p hsa-miR-6829-5p hsa-miR-6831-3p hsa-miR-6831-5p hsa-miR-6832-3p hsa-miR-6832-5p hsa-miR-6833-3p hsa-miR-6834-3p hsa-miR-6834-5p hsa-miR-6835-3p hsa-miR-6835-5p hsa-miR-6836-5p hsa-miR-6837-3p hsa-miR-6837-5p hsa-miR-6838-3p
hsa-miR-6838-5p hsa-miR-6839-3p hsa-miR-6839-5p hsa-miR-6840-3p hsa-miR-6841-3p hsa-miR-6842-3p hsa-miR-6842-5p hsa-miR-6843-3p hsa-miR-6844 hsa-miR-6845-3p hsa-miR-6845-5p hsa-miR-6846-3p hsa-miR-6846-5p hsa-miR-6847-3p hsa-miR-6847-5p hsa-miR-6848-3p hsa-miR-6848-5p hsa-miR-6849-3p hsa-miR-6849-5p hsa-miR-6851-3p hsa-miR-6851-5p hsa-miR-6852-3p hsa-miR-6852-5p hsa-miR-6853-3p hsa-miR-6853-5p
hsa-miR-6855-3p hsa-miR-6855-5p hsa-miR-6856-3p hsa-miR-6856-5p hsa-miR-6857-3p hsa-miR-6857-5p hsa-miR-6858-5p hsa-miR-6859-3p hsa-miR-6859-5p hsa-miR-6860 hsa-miR-6861-3p hsa-miR-6861-5p hsa-miR-6862-3p hsa-miR-6862-5p hsa-miR-6864-3p hsa-miR-6864-5p hsa-miR-6865-3p hsa-miR-6865-5p hsa-miR-6866-3p hsa-miR-6866-5p hsa-miR-6867-3p hsa-miR-6867-5p hsa-miR-6868-3p hsa-miR-6869-5p hsa-miR-6870-3p
hsa-miR-6870-5p hsa-miR-6871-3p hsa-miR-6871-5p hsa-miR-6872-3p hsa-miR-6873-3p hsa-miR-6873-5p hsa-miR-6875-3p hsa-miR-6875-5p hsa-miR-6876-3p hsa-miR-6876-5p hsa-miR-6877-3p hsa-miR-6877-5p hsa-miR-6878-3p hsa-miR-6878-5p hsa-miR-6879-3p hsa-miR-6879-5p hsa-miR-6880-3p hsa-miR-6880-5p hsa-miR-6881-3p hsa-miR-6881-5p hsa-miR-6882-3p hsa-miR-6882-5p hsa-miR-6883-3p hsa-miR-6883-5p hsa-miR-6884-3p
hsa-miR-6884-5p hsa-miR-6885-3p hsa-miR-6885-5p hsa-miR-6886-3p hsa-miR-6887-3p hsa-miR-6887-5p hsa-miR-6888-3p hsa-miR-6888-5p hsa-miR-6889-3p hsa-miR-6889-5p hsa-miR-6890-3p hsa-miR-6891-3p hsa-miR-6891-5p hsa-miR-6892-3p hsa-miR-6893-5p hsa-miR-6894-3p hsa-miR-6894-5p hsa-miR-6895-3p hsa-miR-6895-5p hsa-miR-7-1-3p hsa-miR-7-2-3p hsa-miR-7-5p hsa-miR-708-3p hsa-miR-708-5p hsa-miR-7106-3p
hsa-miR-7106-5p hsa-miR-7107-3p hsa-miR-7107-5p hsa-miR-7108-3p hsa-miR-7108-5p hsa-miR-7109-3p hsa-miR-7109-5p hsa-miR-711 hsa-miR-7110-3p hsa-miR-7110-5p hsa-miR-7111-3p hsa-miR-7111-5p hsa-miR-7112-5p hsa-miR-7113-3p hsa-miR-7113-5p hsa-miR-7114-5p hsa-miR-7150 hsa-miR-7151-3p hsa-miR-7151-5p hsa-miR-7152-3p hsa-miR-7152-5p hsa-miR-7153-3p hsa-miR-7153-5p hsa-miR-7154-3p hsa-miR-7154-5p
hsa-miR-7155-3p hsa-miR-7155-5p hsa-miR-7156-3p hsa-miR-7156-5p hsa-miR-7157-3p hsa-miR-7157-5p hsa-miR-7158-3p hsa-miR-7159-3p hsa-miR-7159-5p hsa-miR-7160-3p hsa-miR-7160-5p hsa-miR-7161-3p hsa-miR-7161-5p hsa-miR-7162-3p hsa-miR-7162-5p hsa-miR-718 hsa-miR-744-3p hsa-miR-744-5p hsa-miR-7515 hsa-miR-758-3p hsa-miR-758-5p hsa-miR-759 hsa-miR-760 hsa-miR-761 hsa-miR-762
hsa-miR-764 hsa-miR-765 hsa-miR-766-3p hsa-miR-766-5p hsa-miR-767-5p hsa-miR-769-3p hsa-miR-769-5p hsa-miR-7703 hsa-miR-7704 hsa-miR-7706 hsa-miR-7843-3p hsa-miR-7843-5p hsa-miR-7844-5p hsa-miR-7845-5p hsa-miR-7847-3p hsa-miR-7849-3p hsa-miR-7850-5p hsa-miR-7851-3p hsa-miR-7852-3p hsa-miR-7853-5p hsa-miR-7854-3p hsa-miR-7855-5p hsa-miR-7856-5p hsa-miR-7976 hsa-miR-7977
hsa-miR-7978 hsa-miR-802 hsa-miR-8052 hsa-miR-8053 hsa-miR-8054 hsa-miR-8055 hsa-miR-8056 hsa-miR-8057 hsa-miR-8058 hsa-miR-8059 hsa-miR-8060 hsa-miR-8061 hsa-miR-8062 hsa-miR-8063 hsa-miR-8064 hsa-miR-8065 hsa-miR-8066 hsa-miR-8067 hsa-miR-8068 hsa-miR-8070 hsa-miR-8071 hsa-miR-8072 hsa-miR-8073 hsa-miR-8074 hsa-miR-8075
hsa-miR-8076 hsa-miR-8077 hsa-miR-8079 hsa-miR-8080 hsa-miR-8081 hsa-miR-8082 hsa-miR-8083 hsa-miR-8084 hsa-miR-8085 hsa-miR-8087 hsa-miR-8088 hsa-miR-8089 hsa-miR-8485 hsa-miR-873-5p hsa-miR-874-3p hsa-miR-874-5p hsa-miR-875-3p hsa-miR-875-5p hsa-miR-876-3p hsa-miR-876-5p hsa-miR-877-3p hsa-miR-877-5p hsa-miR-885-3p hsa-miR-885-5p hsa-miR-887-3p
hsa-miR-887-5p hsa-miR-888-3p hsa-miR-888-5p hsa-miR-889-3p hsa-miR-889-5p hsa-miR-890 hsa-miR-891a-3p hsa-miR-891b hsa-miR-892a hsa-miR-892b hsa-miR-892c-3p hsa-miR-892c-5p hsa-miR-9-3p hsa-miR-9-5p hsa-miR-920 hsa-miR-921 hsa-miR-922 hsa-miR-924 hsa-miR-92a-1-5p hsa-miR-92a-2-5p hsa-miR-92a-3p hsa-miR-92b-3p hsa-miR-92b-5p hsa-miR-93-3p hsa-miR-93-5p
hsa-miR-935 hsa-miR-936 hsa-miR-937-3p hsa-miR-937-5p hsa-miR-939-3p hsa-miR-939-5p hsa-miR-940 hsa-miR-941 hsa-miR-942-3p hsa-miR-942-5p hsa-miR-943 hsa-miR-944 hsa-miR-95-5p hsa-miR-9500 hsa-miR-96-3p hsa-miR-96-5p hsa-miR-98-3p hsa-miR-98-5p hsa-miR-99a-5p hsa-miR-99b-5p
